microRNA set: endocrine pancreas development (GO:0031018)
Species: Homo sapiens
Database: miEAA, GO Annotations indirect mature

microRNAs (174):
hsa-let-7a-5p, hsa-let-7b-5p, hsa-let-7c-3p, hsa-let-7c-5p, hsa-let-7d-5p, hsa-let-7e-5p, hsa-let-7f-5p, hsa-let-7g-5p, hsa-let-7i-5p, hsa-miR-1-3p, hsa-miR-101-3p, hsa-miR-106a-5p, hsa-miR-107, hsa-miR-1184, hsa-miR-1185-1-3p, hsa-miR-1185-2-3p, hsa-miR-124-3p, hsa-miR-125a-3p, hsa-miR-125b-5p, hsa-miR-126-5p, hsa-miR-1264, hsa-miR-1270, hsa-miR-1277-3p, hsa-miR-128-3p, hsa-miR-1290,
hsa-miR-1292-3p, hsa-miR-1304-3p, hsa-miR-1307-3p, hsa-miR-133a-5p, hsa-miR-136-5p, hsa-miR-138-5p, hsa-miR-142-3p, hsa-miR-146a-5p, hsa-miR-146b-5p, hsa-miR-148b-3p, hsa-miR-149-5p, hsa-miR-1537-3p, hsa-miR-155-5p, hsa-miR-185-5p, hsa-miR-187-3p, hsa-miR-1915-3p, hsa-miR-192-5p, hsa-miR-196a-5p, hsa-miR-199a-3p, hsa-miR-200a-3p, hsa-miR-202-3p, hsa-miR-203a-3p, hsa-miR-2052, hsa-miR-215-5p, hsa-miR-219a-1-3p,
hsa-miR-221-3p, hsa-miR-221-5p, hsa-miR-222-5p, hsa-miR-223-3p, hsa-miR-23a-3p, hsa-miR-2681-5p, hsa-miR-26a-5p, hsa-miR-26b-5p, hsa-miR-299-5p, hsa-miR-29b-1-5p, hsa-miR-30a-5p, hsa-miR-30c-5p, hsa-miR-3167, hsa-miR-3180-5p, hsa-miR-331-5p, hsa-miR-335-3p, hsa-miR-335-5p, hsa-miR-338-3p, hsa-miR-342-3p, hsa-miR-34a-5p, hsa-miR-34b-3p, hsa-miR-34c-5p, hsa-miR-3619-3p, hsa-miR-3646, hsa-miR-365a-3p,
hsa-miR-3662, hsa-miR-3692-5p, hsa-miR-3977, hsa-miR-4263, hsa-miR-4284, hsa-miR-4306, hsa-miR-4328, hsa-miR-4330, hsa-miR-4418, hsa-miR-4428, hsa-miR-4438, hsa-miR-4458, hsa-miR-4500, hsa-miR-450a-1-3p, hsa-miR-451a, hsa-miR-4529-5p, hsa-miR-4530, hsa-miR-4531, hsa-miR-4638-5p, hsa-miR-4644, hsa-miR-4645-3p, hsa-miR-4668-5p, hsa-miR-4678, hsa-miR-4695-3p, hsa-miR-4698,
hsa-miR-4722-3p, hsa-miR-4726-3p, hsa-miR-4738-3p, hsa-miR-4753-3p, hsa-miR-4768-5p, hsa-miR-4793-5p, hsa-miR-4795-3p, hsa-miR-495-3p, hsa-miR-5003-3p, hsa-miR-509-3-5p, hsa-miR-509-5p, hsa-miR-510-3p, hsa-miR-515-5p, hsa-miR-5186, hsa-miR-5192, hsa-miR-5197-5p, hsa-miR-519d-5p, hsa-miR-519e-5p, hsa-miR-544a, hsa-miR-548ae-3p, hsa-miR-548ah-3p, hsa-miR-548aj-3p, hsa-miR-548am-3p, hsa-miR-548aq-3p, hsa-miR-548at-3p,
hsa-miR-548ay-3p, hsa-miR-548j-3p, hsa-miR-548u, hsa-miR-548x-3p, hsa-miR-5582-3p, hsa-miR-5680, hsa-miR-5688, hsa-miR-5695, hsa-miR-570-3p, hsa-miR-576-5p, hsa-miR-582-5p, hsa-miR-6071, hsa-miR-6131, hsa-miR-615-3p, hsa-miR-619-5p, hsa-miR-620, hsa-miR-627-3p, hsa-miR-630, hsa-miR-6504-3p, hsa-miR-6509-5p, hsa-miR-6512-3p, hsa-miR-653-5p, hsa-miR-6716-5p, hsa-miR-6720-5p, hsa-miR-6727-3p,
hsa-miR-6738-3p, hsa-miR-6741-3p, hsa-miR-6747-3p, hsa-miR-6764-5p, hsa-miR-6790-3p, hsa-miR-6807-5p, hsa-miR-6809-3p, hsa-miR-6821-3p, hsa-miR-6828-3p, hsa-miR-6833-3p, hsa-miR-6835-3p, hsa-miR-6840-3p, hsa-miR-6890-3p, hsa-miR-7151-3p, hsa-miR-7156-3p, hsa-miR-7161-5p, hsa-miR-7849-3p, hsa-miR-8055, hsa-miR-876-5p, hsa-miR-887-3p, hsa-miR-892c-5p, hsa-miR-9-5p, hsa-miR-93-3p, hsa-miR-98-5p
